Disease: neuronal ceroid lipofuscinosis 15
Species: Homo sapiens
Database: Rat Genome Database disease ontology annotations
Description: A neuronal ceroid lipofuscinosis that is characterized by severe global developmental delay apparent in infancy or early childhood and that has material basis in heterozygous mutation in the CLCN6 gene on chromosome 1p36.
Identifier: DOID:0061189
Synonyms: childhood-onset neurodegeneration with hypotonia, respiratory insufficiency and brain imaging abnormalities; CLCN6-related condition; CLN15; CONRIBA
Parent terms: is a autosomal dominant disease; is a respiratory failure; is a neuronal ceroid lipofuscinosis; is a eating disorder; is a Neurodevelopmental Disorders; is a Muscle Hypotonia
Evidence codes: IAGP association of genotype and phenotype

Genes annotated directly (1):
- CLCN6 (Cl-/H+ antiporter 6): IAGP from ClinVar; IAGP from OMIM; IAGP from ClinVar PMID:17576681; 2 more
